# cerebellum structural organization

Organism: Macaca mulatta
Source: Gene Ontology annotations
Aspect: biological process
Evidence codes: IEA electronic annotation

The process that contributes to the act of creating the structural organization of the cerebellum. This process pertains to the physical shaping of a rudimentary structure. The cerebellum is the portion of the brain in the back of the head between the cerebrum and the pons. The cerebellum controls balance for walking and standing, modulates the force and range of movement and is involved in the learning of motor skills.

Genes annotated directly (1):
- HSPA5 (heat shock protein family A (Hsp70) member 5): involved in, IEA

Identifier: GO:0021589
Synonyms: cerebellum structural organisation
Parent terms: is a anatomical structure arrangement; part of hindbrain structural organization; part of cerebellum morphogenesis
